Atrophoderma Maculatum
Homo sapiens, Harmonizome dataset DisGeNET Gene-Disease Associations

Link: https://www.disgenet.org/browser/0/1/0/C1288283
Set type: disease
Association: gene-disease associations curated from genetic association studies
Measurement: genetic association by data aggregation from genome-wide association and other genetic association studies

Genes (37):
ABCA4, AIPL1, AMD1, ARL2BP, ATF6, CDHR1, CERKL, CFAP418, DHX38, DRAM2, ELOVL4, ERG, GBA1, GUCA1A, GUCY2D, HK1, IFT140, MAPKAPK3, MERTK, NMNAT1, NRL, PDE6C, PLXNA2, PRPH2, RAX2,
RDH12, RDH5, RHO, RIMS1, RLBP1, RPE, RS1, SIX6, TULP1, VEGFA, WDR19, WDR81
